PRDM14 (PR/SET domain 14)
Homo sapiens, ChEA3 tissue library, cervix

Content: genes co-expressed with the factor in samples of this tissue

Co-expressed genes (300):
IGDCC3, RPS3AP41, RP11-583F2.1, RPS7P15, RP11-532L16.1, CDC42P5, CTD-2547L16.3, SIGLEC8, FAM186A, CXorf65, GDPD2, PPP1R17, RP11-364B6.2, IAPP, NDST3, RAP1BP1, BSND, DACH2, ARL6IP1P1, AC009414.1, RPL7P18, RPL3P13, CD200, IL23R, RP11-51O6.1,
CTD-3092A11.3, KRTAP9-6, TYR, FTLP6, RAD17P2, ARHGDIG, ATP5MGL, RP11-44D5.1, LAMTOR3P2, EEF1A1P31, APOOP5, UBE2D3P2, RP11-444E17.6, AC138645.1, NIPA2P4, FCER2, NDUFA5P2, LRRC74A, FABP5P1, UBBP3, RPL17P49, RPS15AP3, RPL10P14, TRGV6, RPL23AP93,
RP11-763B22.11, SYT6, C8orf89, RP13-235E23.1, HSPA8P18, RP11-58K22.2, RP3-369A17.6, RP11-14K2.1, RP11-445N18.3, MOGAT1, MYL12BP2, RP11-81H14.3, RPL5P25, NBPF17P, RPS27P14, MYL6P3, CBX1P1, GS1-309P15.4, PDCL2, RPL31P12, C19orf84, KRT8P44, HMGB1P37, AC004938.5, AC073465.3,
RP11-112N19.2, RPL7P52, RPL17P50, USP26, PPIAP16, AC079807.3, RP3-477M7.5, SNX31, RP1-99E18.2, SNTG1, SNRPGP15, HNF4G, PPIAP32, RPL17P20, FGF9, IGLC7, TNRC18P1, NPM1P48, PTPRCAP, CTD-2186M15.1, TP53AIP1, SLAMF1, CRYBA1, DNAH10OS, CCT8P1,
RP11-170M17.2, CYCSP40, RP11-407P2.1, AC005176.2, HNRNPKP4, MARCHF3, MTND4P15, RPS15AP16, GPR18, ACRV1, R3HDM2P2, ADAMDEC1, TNFSF8, RPS27P23, MAP1LC3C, CEP19, RPL23AP75, SULT1C2, GKN2, SLC22A9, RPL7P32, MGAT4EP, AC079922.2, RPS3AP29, CTD-2184D3.1,
MROH7, PAEP, RP11-18B3.2, RP11-617J18.1, CLECL1, SLC30A2, ZNF396, INGX, KSR2, ODAPH, HNRNPA3P2, YBX1P10, VN1R1, FAM197Y3, RP11-732A19.1, ADGRV1, NMUR1, RP11-500M8.6, RPL21P104, HPGD, RP11-332O19.2, OR10V3P, SRGN, KCNMB3, VNN3P,
GLRA3, AC006461.2, RPL23AP19, RP11-807C20.2, RPL34P23, TMSB4XP2, AC005189.6, KLKP1, KARS1P3, NDUFB4P3, LRRC18, RP11-680H20.1, RP11-32P22.1, NANOGP8, ELOCP22, RP11-323C15.1, ZNF733P, RP13-313G19.2, RPL34P3, BEND7P1, GCSHP4, TTC39DP, USP12PX, NANOGP7, ATP5MC1P3,
RP11-420K14.2, RP11-157D18.2, SERPIND1, YWHAQP7, RPS6P21, RP11-419L20.2, RPL17P44, RP11-489M13.1, CASS4, XCR1, RPL21P67, CTD-2062A1.2, CLEC4M, CD46P1, TRMT112P3, KCNA1, TDO2, SIGLEC12, PCDHB14, DNAJC19P9, FDPSP8, EIF3LP1, TPM3P8, AC107983.4, RPL23AP3,
SDHAF4, ANKDD1B, SLC12A1, CCL20, EXOC6, APOM, CXCL5, RIPK3, OR52K3P, CCDC158, SLC30A4, CCL3, RP11-297L17.6, BATF, NPM1P50, RP11-454F8.2, MROH7-TTC4, ART3, PPP1R36, CHI3L1, ZRSR2, CAPS, CTD-2158P22.1, AC011933.2, RPL7P20,
BCL2L15, HNRNPA1P6, FCRL4, ANP32D, RP11-190G13.4, AKAP7, RP11-277B15.1, RP11-456P18.2, IPO7P1, TSPAN32, ENO1P1, LY75, PRSS30P, SLC22A11, KRT8P25, CCDC152, RPA4, SCGB2B2, NPY6RP, FBXO40, CCR3, RPL12P37, HAAO, ASZ1, YWHAZP3,
C1orf167, RPSAP9, MTND5P24, ANKRD20A4P, TNIP3, RP13-16H11.9, ADAM29, RP11-299H22.3, CLEC17A, NKAPL, SP140, ERN2, AC009487.6, ASIC4, NAMPTP1, RPL7AP73, ITK, TMEM176A, C1orf141, RPL17P43, ANKRD62, EEF1A1P24, HAP1, IL6, CCDC17,
LCTL, THAP5P1, RP11-435F17.1, LSMEM1, SUSD3, HCN1, MINAR2, RP11-465B22.3, CCDC163, TRPM1, TCERG1L, AC092155.1, RP11-336N8.3, IGHVII-28-2, EREG, MMP7, NKG7, RAB4B, RPLP1P6, RP11-10D7.5, RPS18P6, SPATA31C1, SLC19A4P, MANSC1, ZNF682
